hsa-miR-128-3p
Homo sapiens, Harmonizome dataset MiRTarBase microRNA Targets

Link: http://mirtarbase.mbc.nctu.edu.tw/php/detail.php?mirtid=MIRT000340
Set type: microRNA
Association: target gene-microRNA associations from low-throughput or high-throughput microRNA targeting studies
Measurement: association by data aggregation

Genes (284):
A2M, ABHD17C, ACADM, ACSL5, ADAMTS4, ADO, AFF4, AJUBA, ALDH4A1, ALDH9A1, ANKFY1, ANP32E, ARF6, ARHGAP12, ARHGAP5, ARID5B, ARL10, ATP6V1C1, ATP8A1, AZGP1, B4GALT1, BAG2, BCL11B, BLOC1S2, BMI1,
BMPR2, BOC, BPGM, BPIFB3, BRCA2, BRWD1, BYSL, C19orf47, C2orf72, CASC3, CASP3, CASQ2, CCDC117, CCDC6, CCL17, CD2AP, CD300A, CDC50A, CDH5, CDK19, CDY2B, CERK, CETN1, CISD1, CLCA4,
CLDN5, CLPP, CLSPN, CMTM6, CNNM2, CNOT1, CPEB4, CTDSP1, CTSZ, CYRIB, DACT2, DCAF12, DCK, DCP2, DCPH1, DCX, DDX18, DNAJB8, DNAJC27, DNAJC8, E2F3, E2F7, EFEMP2, EGFR, EIF2S2,
EPB41L1, ESCO2, ETF1, EYA4, FAM217B, FAM89A, FAM9B, FBXW7, FKBP10, FNBP1, FOXP4, FRA10AC1, FUBP3, FXYD2, FYN, G6PC3, GAS7, GATA6, GCC2, GCNT2, GDNF, GFPT2, GLRX, GNAQ, GNB5,
GOLPH3L, GPAM, GPR83, HACD3, HEY2, HIP1R, HMOX1, HOXC6, HSP90B1, HTRA4, IGF2R, INA, INO80D, INTS2, INTS8, ITPR1, ITPRID2, JAK1, KCNJ6, KCTD14, KDM3B, KIAA0319L, KIF5B, KLF4, KLF5,
KLHL23, KMT2C, KMT5B, KNG1, KPNB1, LARP1, LBR, LDLR, LIFR, LILRB5, LITAF, LMNB1, LONRF1, LRRC40, LSM3, LYSMD3, MAP2K1, MAPK6, MARCKSL1, MBTD1, MCTP1, METTL25, MID2, MIER3, MKLN1,
MKNK2, MMS22L, MOB1A, MOB1B, MOB3B, MPP2, MRPL44, MRPS14, MUC13, MYO9A, MYPN, NBEA, NCK2, NDUFC2, NEK2, NOP2, NOP53, NTRK3, NUFIP2, NXT1, PAGR1, PARP1, PDE3A, PDE3B, PDPK1,
PDS5A, PDZRN4, PHF14, PI4K2A, PIK3C2B, PLA2G5, PLAAT5, PLAG1, POP4, POU5F1, PRKAA1, PRR11, PRXL2B, PTCHD1, PTCHD3, PTGS2, PYGO1, RAB21, RAB22A, RAB8B, RASSF6, RBBP5, RBM24, RELN, RFX3,
RGS14, RMND5A, RND1, RNF144B, RNF182, RO60, ROPN1L, RPL21, RPL28, RPS24, RPS6KA5, SEC61A1, SERTAD4, SETD7, SFXN2, SGPP1, SH3BGRL, SH3D19, SH3RF1, SIRT1, SLC16A1, SLC17A4, SLC22A14, SLC35F4, SLC39A11,
SLC39A7, SLC5A3, SLC71A2, SLC7A11, SMCHD1, SNRK, SNX11, SOX11, SOX2, STAG1, STK3, STK35, SUMF1, SUPT7L, TAGLN, TBX3, TCIM, TGFBR1, TM4SF1, TMEM170B, TMTC3, TNNI1, TRARG1, TRIM36, TRMT112,
TSPAN13, TSPAN6, TUB, TUBB4B, TUBBP1, TUSC3, TXNIP, UBE2D1, UBE2G2, UBE2N, UBE2W, UBR4, UNC13C, USP25, VEGFC, VPS13C, VPS13D, VPS4B, WDR81, WEE1, WNT3A, XRCC6, YIPF5, YPEL1, ZBED10P,
ZBTB18, ZFHX4, ZIC5, ZNF236, ZNF490, ZNF552, ZNF614, ZNF652, ZNF800
